# extent

Organism: Homo sapiens
Source: Harmonizome dataset GeneRIF Biological Term Annotations
Set type: biological term
Association: gene-biological term associations from literature-supported statements describing functions of genes
Measurement: association by literature curation

Genes (574):
ABCB1, ABL1, ACAN, ACE, ACE2, ACKR1, ACSS2, ACTA1, ACTG1, ACTR2, ACTR3, ADAM10, ADAM19, ADAM33, ADAM9, ADCY3, ADD1, ADD2, ADIPOQ, ADORA1, ADORA2A, ADRB2, AGER, AGTR1, AHSG,
AKR1B10, AKT1, ALB, ALK, ANG, ANGPT2, ANO1, ANXA1, ANXA4, APC, APCS, APEX1, APOA5, APOB, APOBEC3F, APOBEC3G, APOC3, APOE, APOH, APOM, APP, AQP1, ARMS2, ASCL1, ASL,
ATP1A1, ATXN3, AVPR2, BAG6, BAX, BCL2, BCL2L1, BCR, BIN1, BIRC3, BLM, BMP2, BNIP3, BRAF, BRAP, BRCA1, BRCA2, BRD7, BST2, CA2, CA9, CACNA1A, CALR, CAPNS1, CARD16,
CASP1, CASP3, CASP4, CAST, CBFA2T3, CCL17, CCL18, CCL2, CCL22, CCL27, CCN2, CCP110, CD14, CD1C, CD1D, CD274, CD276, CD4, CD40, CD44, CD46, CD47, CD55, CD59, CD74,
CD79B, CD99, CDA, CDC6, CDH1, CDK6, CDKN1A, CDKN2A, CDT1, CDX2, CENPA, CENPB, CETP, CFH, CFTR, CHFR, CHI3L1, CHIT1, CHRM3, CHRNA4, CIITA, CLCN1, CLSTN1, CNR1, COG5,
COL2A1, COL6A5, COL6A6, COMT, CPAP, CPB2, CRB1, CRHR2, CRP, CRTC1, CRYAA, CRYAB, CST3, CTNNB1, CTSG, CTSL, CXCL10, CXCL16, CXCL2, CXCL8, CXCL9, CXCR4, CYBA, CYP11A1, CYP1A2,
CYP2A13, CYP2B6, CYP2C19, CYP2D6, CYP3A4, CYP3A5, CYP4F11, CYP4F12, CYP4F2, CYP4F3, DAB2, DAPK1, DCK, DCLRE1C, DDIT3, DKK1, DMD, DMP1, DMPK, DNMT1, DNMT3A, DNMT3B, DRD2, DUSP22, EDN1,
EGF, EGFR, ELF1, EPB42, EPO, EPOR, ERBB2, ERCC1, ERCC2, ERVFRD-1, ERVW-1, ESR1, ESR2, ESRRA, F2, F2R, F3, F5, F7, F8, FANCD2, FBL, FBN2, FCGR3A, FCGRT,
FGF2, FGF23, FGFR3, FGG, FGL2, FKBP1A, FLNA, FLT1, FN1, FOS, FOSL1, FOXA1, FOXP1, FOXP3, FRAT2, FTL, FTO, FXYD2, GALR1, GATA5, GCK, GDF5, GFAP, GH1, GHRL,
GJA1, GJB2, GLI2, GLI3, GLUD2, GNAI2, GP1BA, GP6, GRIK2, GRN, GSK3B, GSTM1, GSTO1, GSTP1, GUCY2D, GZMB, H2AX, HAMP, HAVCR1, HAVCR2, HGF, HIF1A, HK2, HLA-B, HLA-C,
HLA-DRA, HLA-DRB1, HMGB1, HMOX1, HNF1A, HNF1B, HNF4A, HOXA10, HSPA1A, HSPD1, HSPG2, HTRA2, HTT, IAPP, ICAM1, ICAM2, ICOSLG, ID1, IER3, IFIT3, IFNA1, IFNAR1, IFNG, IGF1, IGF1R,
IGF2BP3, IGFBP1, IGFBP3, IL10, IL12B, IL13RA2, IL15, IL16, IL17A, IL18, IL1B, IL1RAPL1, IL2, IL20, IL22, IL23A, IL2RA, IL4, IL4R, IL6, IL6R, IL6ST, IL7, IL7R, INS,
IRF1, IRF3, ISG15, ITGA2B, ITGA6, ITGAM, ITGAV, ITGAX, ITGB2, ITGB3, JAK2, JUN, KCNA5, KCNE1, KCNIP3, KCNK5, KDR, KISS1, KIT, KITLG, KL, KLF4, KMT2A, KRAS, KRT16,
KRT18, KRT19, KRT5, LCN2, LEP, LGALS3, LGMN, LIPA, LMNA, LOX, LPA, LRP6, LRRK2, LTA, MAP1LC3A, MAP3K11, MAP3K8, MAPK1, MAPK14, MAPK3, MAPK8, MAPT, MBL2, MBP, MC2R,
MC4R, MCF2L, MCL1, MDK, MET, MGP, MIF, MIP, MIR148A, MIR155, MIR21, MKI67, MLH1, MME, MMP1, MMP12, MMP13, MMP14, MMP2, MMP7, MMP9, MOS, MPO, MS4A1, MSH2,
MSH3, MTHFR, MTNR1B, MTR, MUC1, MUC16, MUTYH, MYC, MYD88, MYH1, MYH2, MYH7, MYOCD, NES, NEUROD1, NFATC1, NFATC2, NFKB1, NGF, NGFR, NOD2, NOS2, NOS3, NPC2, NPPA,
NPPB, NPY, NR1H3, NR3C1, NR4A1, NRF1, NRP1, NSD2, NT5C2, NT5C3A, NTRK1, NUCLEOLIN, OAT, OGG1, ORAI1, OSM, P2RY12, PAEP, PAK1, PARK7, PARP1, PAWR, PAX8, PCNA, PDCD1,
PDGFRB, PDIA3, PDX1, PGF, PGR, PIK3CA, PLA2G2A, PLA2G7, PLAUR, PLK2, PMS2, POLRMT, PON1, PPARG, PRDX2, PRDX3, PRF1, PRKD2, PRKDC, PRKN, PRNP, PROK1, PROM1, PSMB8, PTEN,
PTGDR, PTGDR2, PTGER2, PTGER3, PTGER4, PTGS2, PTP4A3, PTPN1, PTPN11, PTX3, PVR, RAB27A, RARRES2, RASA1, RASSF1, RB1, RBP4, RECK, REG4, RELA, RELN, REN, RET, RGS1, RIPK2,
ROCK2, RPE65, RPS10, RUNX2, S100B, SCAP, SCYL2, SELP, SEMA3A, SERPINB3, SERPINE1, SF3A1, SGK1, SHC1, SIRPA, SLC11A2, SLC1A3, SLC1A6, SLC22A4, SLC22A5, SLC25A15, SLC25A17, SLC25A4, SLC2A1, SLC2A3,
SLC2A4, SLC40A1, SLC4A1, SLC6A3, SLCO1B1, SLCO1B3, SMAD7, SMTN, SNAP23, SNCA, SNCB, SOCS3, SOD1, SOST, SOX9, SPARC, SPINT2, SPP1, SPPL3, SQSTM1, SRD5A1, SREBF2, STAT1, STAT3, STIM1,
TACR1, TBXA2R, TCF4, TFAM, TFF1, TFR2, TFRC, TGFA, TGFB1, TH, TIA1, TIMP1, TLL1, TLR1, TLR2, TLR4, TNC, TNF, TNFSF11, TNFSF13B, TNFSF15, TNNI3, TOP1, TOP2A, TP53,
TPM2, TRA, TRIB1, TRIM21, TRPC3, TRPV4, TSPO, TUBB3, TYMP, UBC, UCN, UPK3A, USP18, USP20, USP33, VCAM1, VEGFA, VEGFC, VWF, WASL, WFDC2, WNK4, WRNIP1, XIAP
